Organism: Homo sapiens
Source: Harmonizome dataset DISEASES Text-mining Gene-Disease Association Evidence Scores
Set type: disease
Association: gene-disease associations from automated text-mining of biomedical literature
Measurement: association by text-mining

Genes (25):
IK, ACE, REN, MKKS, EPO, PITX1, NTSR1, AQP4, DCX, ALB, WAPL, CLDN5, CX3CL1, F2RL1, HMBS, BDNF, GFAP, CX3CR1, OCLN, ADM, PGF, ADAMTS13, MT3, NPY, PDLIM1

Gene set: hypertensive encephalopathy
